# loeysdietz

Organism: Homo sapiens
Source: Harmonizome dataset GeneRIF Biological Term Annotations
Set type: biological term
Association: gene-biological term associations from literature-supported statements describing functions of genes
Measurement: association by literature curation

Genes (8):
- TGFB2 (transforming growth factor beta 2)
- TGFB1 (transforming growth factor beta 1)
- FBN1 (fibrillin 1)
- TGFB3 (transforming growth factor beta 3)
- TGFBR1 (transforming growth factor beta receptor 1)
- TGFBR2 (transforming growth factor beta receptor 2)
- ACTA2 (actin alpha 2, smooth muscle)
- SLC2A10 (solute carrier family 2 member 10)
